Organism: Mus musculus
Source: Alliance of Genome Resources disease annotations
Evidence codes: IEA electronic annotation; TAS traceable author statement

Associated genes (11):
- Rit1 (Ras-like without CAAX 1): implicated via orthology, IEA based on RIT1 (Hsa)
- Map2k1 (mitogen-activated protein kinase kinase 1): implicated via orthology, IEA based on Dsor1 (Dme)
- Shoc2 (Shoc2, leucine rich repeat scaffold protein): implicated via orthology, IEA based on shoc2 (Dre)
- Map2k2 (mitogen-activated protein kinase kinase 2): implicated via orthology, IEA based on Dsor1 (Dme)
- Rras2 (RAS oncogene related 2): implicated via orthology, IEA based on ras-1 (Cel)
- Hras (Hras proto-oncogene, GTPase): implicated via orthology, IEA based on let-60 (Cel)
- Kras (Kras proto-oncogene, GTPase): implicated via orthology, IEA based on let-60 (Cel)
- Mapk1 (mitogen-activated protein kinase 1): implicated via orthology, IEA based on MAPK1 (Hsa)
- Nras (Nras proto-oncogene, GTPase): implicated via orthology, IEA based on let-60 (Cel)
- Rras (RAS oncogene related): implicated via orthology, IEA based on ras-1 (Cel)
- Rreb1 (ras responsive element binding protein 1): implicated, TAS (Rreb1<em1Tcp>) PMID:32938917

Further genes annotated to more specific terms (32):
- Spred2 (sprouty-related EVH1 domain containing 2)
- Mras (muscle and microspikes RAS)
- Nme2 (NME/NM23 nucleoside diphosphate kinase 2)
- Smarcb1 (SWI/SNF related BAF chromatin remodeling complex subunit B1)
- Bglap (bone gamma carboxyglutamate protein)
- Serpine1 (serine (or cysteine) peptidase inhibitor, clade E, member 1)
- Coq6 (coenzyme Q6 monooxygenase)
- Bglap3 (bone gamma-carboxyglutamate protein 3)
- Plat (plasminogen activator, tissue)
- Ptpn6 (protein tyrosine phosphatase, non-receptor type 6)
- Vegfa (vascular endothelial growth factor A)
- Plg (plasminogen)
- Lztr1 (leucine-zipper-like transcriptional regulator, 1)
- Ptpn11 (protein tyrosine phosphatase, non-receptor type 11)
- Igfals (insulin-like growth factor binding protein, acid labile subunit)
- Spred1 (sprouty protein with EVH-1 domain 1, related sequence)
- Nf1 (neurofibromin 1)
- Sos2 (SOS Ras/Rho guanine nucleotide exchange factor 2)
- Sos1 (SOS Ras/Rac guanine nucleotide exchange factor 1)
- Rasa2 (RAS p21 protein activator 2)
- Cbl (Cbl proto-oncogene)
- Prune1 (prune exopolyphosphatase)
- Braf (B-Raf proto-oncogene, serine/threonine kinase)
- Apaf1 (apoptotic peptidase activating factor 1)
- Nf2 (neurofibromin 2)
- Ppp1cb (protein phosphatase 1 catalytic subunit beta)
- Bglap2 (bone gamma-carboxyglutamate protein 2)
- Kat6b (K(lysine) acetyltransferase 6B)
- Nme1 (NME/NM23 nucleoside diphosphate kinase 1)
- Raf1 (Raf1 proto-oncogene, serine/threonine kinase)
- F11 (coagulation factor XI)
- Igf1 (insulin-like growth factor 1)

Disease: RASopathy
A syndrome that has material basis in mutations in genes that alter the Ras subfamily and mitogen-activated protein kinases that control signal transduction.
Identifier: DOID:0080690
Synonyms: RAS/mitogen-activated protein kinase syndrome; RASopathies
Parent terms: is a syndrome
Child terms with annotated genes: Costello syndrome (3); cardiofaciocutaneous syndrome (4); Watson syndrome (1); Legius syndrome (1); Noonan syndrome-like disorder with loose anagen hair (2); neurofibromatosis-Noonan syndrome (1); Noonan syndrome with multiple lentigines (4); schwannomatosis (5); Noonan syndrome (28); neurofibromatosis (12)
